triplet codon-amino acid adaptor activity
Drosophila melanogaster, Gene Ontology annotations

The codon binding activity of a tRNA that positions an activated amino acid, mediating its insertion at the correct point in the sequence of a nascent polypeptide chain during protein synthesis.

Identifier: GO:0030533
Parent terms: is a mRNA binding; is a molecular adaptor activity
Child terms with annotated genes: UUC codon-amino acid adaptor activity (9); UUA codon-amino acid adaptor activity (5); UUG codon-amino acid adaptor activity (4); UCU codon-amino acid adaptor activity (8); UCA codon-amino acid adaptor activity (3); UCG codon-amino acid adaptor activity (4); UAC codon-amino acid adaptor activity (13); UGC codon-amino acid adaptor activity (8); UGA codon-amino acid adaptor activity (2); UGG codon-amino acid adaptor activity (8); CUU codon-amino acid adaptor activity (4); CUA codon-amino acid adaptor activity (3); CUG codon-amino acid adaptor activity (8); CCU codon-amino acid adaptor activity (7); CCA codon-amino acid adaptor activity (5); CCG codon-amino acid adaptor activity (5); CAC codon-amino acid adaptor activity (6); CAA codon-amino acid adaptor activity (5); CAG codon-amino acid adaptor activity (8); CGU codon-amino acid adaptor activity (10); CGA codon-amino acid adaptor activity (10); AUU codon-amino acid adaptor activity (9); AUC codon-amino acid adaptor activity (1); AUA codon-amino acid adaptor activity (2); AUG codon-amino acid adaptor activity (13); ACU codon-amino acid adaptor activity (8); ACA codon-amino acid adaptor activity (6); ACG codon-amino acid adaptor activity (3); AAC codon-amino acid adaptor activity (10); AAA codon-amino acid adaptor activity (6); AAG codon-amino acid adaptor activity (14); AGC codon-amino acid adaptor activity (7); AGA codon-amino acid adaptor activity (3); AGG codon-amino acid adaptor activity (3); GUU codon-amino acid adaptor activity (6); GUA codon-amino acid adaptor activity (2); GUG codon-amino acid adaptor activity (7); GCU codon-amino acid adaptor activity (12); GCA codon-amino acid adaptor activity (3); GCG codon-amino acid adaptor activity (3); GAC codon-amino acid adaptor activity (16); GAA codon-amino acid adaptor activity (7); GAG codon-amino acid adaptor activity (13); GGC codon-amino acid adaptor activity (14); GGA codon-amino acid adaptor activity (7)
Aspect: molecular function
Evidence codes: IEA electronic annotation

Genes annotated directly: enables, IEA (294):
tRNA:Pro-AGG-1-4, tRNA:Ala-AGC-2-2, tRNA:Glu-TTC-1-1, tRNA:Ala-AGC-2-6, tRNA:Arg-TCG-1-1, tRNA:Glu-CTC-3-3, tRNA:Ile-TAT-1-2, tRNA:Leu-TAA-3-1, tRNA:Leu-CAG-1-4, tRNA:Thr-CGT-1-3, tRNA:Glu-TTC-1-3, tRNA:Leu-AAG-1-1, tRNA:Tyr-GTA-1-1, tRNA:Tyr-GTA-1-4, tRNA:Pro-AGG-1-1, tRNA:Ile-AAT-1-4, tRNA:Cys-GCA-1-4, tRNA:Pro-TGG-1-1, tRNA:Ala-AGC-2-11, tRNA:Phe-GAA-1-6, tRNA:Arg-ACG-1-5, tRNA:Thr-AGT-1-1, tRNA:Lys-CTT-1-12, tRNA:Gly-GCC-1-2, tRNA:Leu-TAA-2-1,
tRNA:Met-CAT-1-4, tRNA:Glu-CTC-3-7, tRNA:iMet-CAT-1-3, tRNA:Asn-GTT-1-1, tRNA:Leu-AAG-1-3, tRNA:Leu-CAG-1-2, tRNA:Phe-GAA-1-7, tRNA:Asn-GTT-1-3, tRNA:Ser-AGA-2-2, tRNA:Ala-TGC-2-1, tRNA:Lys-TTT-2-3, mt:tRNA:Val-TAC, tRNA:Ala-AGC-2-10, tRNA:Ala-AGC-2-9, tRNA:Ser-CGA-1-1, tRNA:Glu-CTC-2-3, tRNA:Ile-AAT-1-6, tRNA:Leu-AAG-1-2, tRNA:Trp-CCA-2-1, tRNA:Thr-AGT-1-3, tRNA:Thr-TGT-2-1, tRNA:Asp-GTC-1-5, tRNA:Arg-TCG-3-4, tRNA:Ser-AGA-1-1, tRNA:Arg-ACG-1-6,
tRNA:Gly-GCC-1-13, tRNA:Lys-CTT-1-2, tRNA:Gln-CTG-2-3, tRNA:Asp-GTC-1-9, tRNA:Ala-TGC-1-1, tRNA:Leu-CAG-1-1, tRNA:Lys-CTT-1-11, tRNA:Gln-CTG-2-5, tRNA:Thr-AGT-1-4, tRNA:Gly-TCC-1-2, tRNA:Asp-GTC-1-10, tRNA:Ala-CGC-1-2, tRNA:Gly-TCC-1-1, tRNA:Ser-TGA-2-1, tRNA:iMet-CAT-1-1, tRNA:His-GTG-1-1, tRNA:Phe-GAA-1-8, tRNA:Lys-CTT-1-13, tRNA:Lys-TTT-2-5, tRNA:Ala-AGC-2-4, tRNA:Arg-TCG-2-2, mt:tRNA:Tyr-GTA, tRNA:Arg-ACG-1-2, tRNA:Arg-ACG-1-4, tRNA:Thr-TGT-2-4,
tRNA:Asp-GTC-3-1, tRNA:Ile-AAT-1-7, tRNA:Leu-CAG-1-3, tRNA:Gly-GCC-2-1, tRNA:Gln-CTG-1-1, tRNA:Pro-CGG-2-2, tRNA:Ser-GCT-2-1, tRNA:Cys-GCA-2-1, tRNA:Asp-GTC-1-2, tRNA:Lys-TTT-2-4, tRNA:Gln-TTG-2-1, tRNA:Glu-CTC-3-4, tRNA:Gln-CTG-2-4, tRNA:Asn-GTT-1-9, tRNA:Arg-ACG-1-7, tRNA:Ala-AGC-2-1, tRNA:Asn-GTT-1-2, tRNA:Ile-AAT-1-8, tRNA:Thr-CGT-1-2, tRNA:Pro-AGG-1-3, tRNA:Trp-CCA-2-6, tRNA:Gly-GCC-1-5, tRNA:Pro-TGG-1-5, tRNA:Val-CAC-2-5, tRNA:Gly-TCC-2-1,
tRNA:Val-CAC-2-4, tRNA:Glu-CTC-3-8, tRNA:Asn-GTT-1-7, tRNA:Gln-TTG-1-1, tRNA:Phe-GAA-1-2, tRNA:Lys-TTT-1-1, tRNA:Ala-AGC-2-7, mt:tRNA:Thr-TGT, tRNA:Leu-CAG-1-5, tRNA:Pro-CGG-2-1, tRNA:Gly-GCC-1-10, tRNA:His-GTG-1-4, tRNA:Glu-CTC-3-1, tRNA:Tyr-GTA-1-6, tRNA:Pro-AGG-1-5, tRNA:Val-CAC-1-1, tRNA:Tyr-GTA-2-1, tRNA:Trp-CCA-2-4, tRNA:Val-CAC-2-3, tRNA:Leu-TAG-1-2, tRNA:Thr-CGT-1-1, tRNA:Met-CAT-1-3, tRNA:Lys-CTT-1-7, tRNA:Arg-TCG-3-1, tRNA:Cys-GCA-1-2,
tRNA:Ser-TGA-1-1, tRNA:Ser-GCT-2-2, tRNA:Trp-CCA-1-2, tRNA:Tyr-GTA-1-7, tRNA:Thr-TGT-2-5, tRNA:Asn-GTT-1-8, tRNA:Val-TAC-1-1, tRNA:Pro-AGG-1-2, tRNA:Trp-CCA-2-3, tRNA:Pro-CGG-1-1, tRNA:Lys-CTT-1-9, tRNA:Ser-AGA-2-1, tRNA:Ser-CGA-1-4, tRNA:Gly-GCC-1-11, tRNA:Thr-TGT-1-1, tRNA:Arg-TCG-2-4, tRNA:Gly-GCC-1-12, tRNA:Glu-CTC-3-6, tRNA:Arg-TCG-2-1, tRNA:Ser-GCT-2-5, tRNA:Arg-CCT-1-2, tRNA:Ile-AAT-1-5, tRNA:Arg-ACG-1-8, tRNA:Asn-GTT-1-6, tRNA:Trp-CCA-2-2,
tRNA:Pro-TGG-1-2, mt:tRNA:Met-CAT, tRNA:Pro-AGG-1-6, tRNA:Ser-AGA-3-2, tRNA:Arg-ACG-1-9, tRNA:Glu-CTC-3-2, tRNA:iMet-CAT-1-4, tRNA:Val-AAC-2-3, tRNA:Lys-CTT-1-8, tRNA:Asn-GTT-1-10, tRNA:Gly-GCC-1-9, tRNA:Phe-GAA-1-4, tRNA:Gly-GCC-1-7, tRNA:Leu-CAG-1-6, tRNA:Ser-GCT-2-3, tRNA:Glu-TTC-1-4, tRNA:Asp-GTC-1-11, tRNA:Val-AAC-2-1, tRNA:Met-CAT-2-1, tRNA:Ser-CGA-1-3, tRNA:Glu-TTC-1-2, tRNA:Thr-AGT-1-5, tRNA:Lys-CTT-1-1, tRNA:Asp-GTC-1-7, tRNA:Gly-GCC-1-8,
tRNA:Leu-CAA-2-3, tRNA:Ala-AGC-2-8, tRNA:Trp-CCA-1-1, tRNA:Ser-CGA-1-2, tRNA:Gly-TCC-1-4, tRNA:Arg-ACG-1-1, tRNA:Ala-AGC-1-1, tRNA:Glu-CTC-2-2, tRNA:Pro-TGG-1-3, mt:tRNA:Ala-TGC, tRNA:Ser-AGA-3-1, tRNA:Val-TAC-1-2, tRNA:iMet-CAT-1-2, tRNA:Phe-GAA-1-3, tRNA:Val-CAC-2-6, tRNA:Cys-GCA-1-3, tRNA:Asp-GTC-2-1, tRNA:Gln-TTG-1-3, tRNA:Gln-CTG-4-1, tRNA:Met-CAT-1-1, tRNA:Ala-AGC-2-5, tRNA:Pro-AGG-1-7, tRNA:Thr-AGT-2-1, tRNA:Arg-TCT-1-1, tRNA:Asp-GTC-1-1,
tRNA:Lys-TTT-2-1, tRNA:Asn-GTT-1-4, tRNA:Gly-GCC-1-1, tRNA:Gln-CTG-2-1, tRNA:Arg-TCT-3-1, tRNA:His-GTG-1-3, tRNA:Leu-TAG-1-1, tRNA:Met-CAT-1-5, tRNA:His-GTG-1-5, tRNA:iMet-CAT-1-5, tRNA:Asp-GTC-1-6, tRNA:SeC-TCA-1-1, tRNA:Cys-GCA-1-1, tRNA:Thr-AGT-1-7, tRNA:Gly-GCC-1-3, tRNA:Ile-AAT-1-1, tRNA:Arg-CCT-1-1, tRNA:Trp-CCA-2-5, tRNA:Cys-GCA-3-1, tRNA:Thr-AGT-1-2, mt:tRNA:Gly-TCC, tRNA:Leu-CAA-1-1, tRNA:Ile-AAT-1-3, tRNA:Leu-CAG-1-8, tRNA:Arg-ACG-1-3,
tRNA:Pro-CGG-2-3, tRNA:Gly-TCC-1-3, tRNA:Gln-TTG-1-2, tRNA:Arg-TCG-3-3, tRNA:Thr-TGT-2-3, tRNA:Gly-TCC-2-2, tRNA:Ala-AGC-2-3, tRNA:Glu-CTC-2-1, tRNA:Thr-TGT-2-2, tRNA:Arg-TCG-3-2, tRNA:Ile-AAT-1-2, tRNA:Phe-GAA-1-1, tRNA:Pro-TGG-1-4, tRNA:Ser-GCT-2-4, tRNA:Pro-CGG-3-1, tRNA:Leu-CAA-2-1, tRNA:Glu-CTC-3-9, tRNA:Ser-AGA-2-4, tRNA:Asp-GTC-1-8, tRNA:Arg-CCT-1-3, tRNA:Lys-CTT-1-4, tRNA:Glu-TTC-1-5, tRNA:Ala-CGC-1-3, tRNA:Tyr-GTA-1-3, tRNA:Lys-CTT-1-5,
tRNA:Lys-CTT-1-3, tRNA:Asp-GTC-1-3, tRNA:Val-CAC-2-2, tRNA:Asn-GTT-1-5, tRNA:Val-AAC-2-4, tRNA:Ser-AGA-2-5, tRNA:Leu-AAG-1-4, tRNA:Arg-ACG-1-10, tRNA:Tyr-GTA-1-8, tRNA:Thr-AGT-1-6, tRNA:Ile-TAT-1-1, tRNA:Arg-TCG-4-1, tRNA:Val-AAC-2-2, tRNA:Gly-GCC-1-6, tRNA:Leu-TAA-1-1, tRNA:Tyr-GTA-1-2, tRNA:Gln-CTG-2-2, tRNA:Arg-TCG-2-3, tRNA:iMet-CAT-2-1, tRNA:Gln-CTG-3-1, tRNA:Leu-CAG-1-7, tRNA:Asp-GTC-1-12, tRNA:Tyr-GTA-1-5, tRNA:Ile-AAT-1-9, tRNA:Lys-CTT-1-10,
tRNA:Glu-TTC-1-6, tRNA:Lys-CTT-1-6, tRNA:Leu-TAA-4-1, tRNA:Lys-TTT-2-2, tRNA:Cys-GCA-4-1, tRNA:Glu-CTC-3-5, tRNA:Val-CAC-2-1, tRNA:Ser-AGA-2-3, tRNA:Phe-GAA-1-5, tRNA:Tyr-GTA-1-9, tRNA:Leu-CAA-2-2, tRNA:Ser-GCT-1-1, tRNA:Arg-TCT-2-1, tRNA:Ala-CGC-1-1, tRNA:Asp-GTC-1-4, tRNA:Gly-GCC-1-4, tRNA:Met-CAT-1-2, tRNA:Glu-CTC-1-1, tRNA:His-GTG-1-2

Further genes annotated to more specific terms (18):
mt:tRNA:Arg-TCG, mt:tRNA:Asp-GTC, mt:tRNA:Cys-GCA, mt:tRNA:Gln-TTG, mt:tRNA:Glu-TTC, mt:tRNA:His-GTG, mt:tRNA:Ile-GAT, mt:tRNA:Leu-TAA, mt:tRNA:Leu-TAG, mt:tRNA:Lys-CTT, mt:tRNA:N, mt:tRNA:Phe-GAA, mt:tRNA:Pro-TGG, mt:tRNA:Ser-GCT, mt:tRNA:Ser-TGA, mt:tRNA:Trp-TCA, tRNA:Val-AAC-1-1, tRNA:Val-AAC-1-2
